Lichenoid Eruptions
Homo sapiens, DisGeNET, all sources

UMLS: C0162848
Class: Disease or Syndrome

Score 0.3 or more (2):
IL6, CXCL8

Score below 0.1, mostly text-mined (16):
PDCD1, BRAF, CD14, MS4A1, EGFR, MTOR, TNC, IFNA2, LTA, TLR4, TNF, VEGFA, PART1, CD274, FOXP3, KRT20
